Organism: Mus musculus
Source: miEAA, miRTarBase mature

microRNAs (1):
- mmu-miR-7b-5p

microRNA set: Tmem9
